# B cell, Breast

Organism: Mus musculus
Source: CellMarker 2.0
Tissue: Breast
Condition: normal

Marker genes (4):
- Cd79a (CD79A antigen (immunoglobulin-associated alpha)): experiment (PMID 33378681)
- Cd79b (CD79B antigen): experiment (PMID 33378681)
- Igkc (immunoglobulin kappa constant): experiment (PMID 32479261)
- Ms4a1 (membrane-spanning 4-domains, subfamily A, member 1): experiment (PMID 34879282)

Cell Ontology: CL:0000236
Papers: Tissue-resident macrophages promote extracellular matrix homeostasis in the mammary gland stroma of nulliparous mice. eLife 2020 (PMID 32479261) | Aging-Associated Alterations in Mammary Epithelia and Stroma Revealed by Single-Cell RNA Sequencing. Cell reports 2020 (PMID 33378681) | Parity-induced changes to mammary epithelial cells control NKT cell expansion and mammary oncogenesis. Cell reports 2021 (PMID 34879282)
